Transcription factor: TBX22 (T-box transcription factor 22)
Species: Homo sapiens
Database: ChEA3, GTEx co-expression library
Content: the 300 genes whose expression follows the factor's most closely across GTEx samples

Co-expressed genes (300):
TAF7L DEFB123 SEPTIN14 TRPC5OS RTL9 MAGEB1 FATE1 DMRT1 ISYNA1 WFDC6 WNK3 PRAME CST9L MAGEB4 PRND NXF3 KIAA1210 EPPIN NR6A1 CMTR1 MAGEB3 GLUD2 DEFB119 KEL DCAF12L1
SLC52A3 FOXR2 HMGN5 MAGEA4 PASD1 OOSP2 DCAF8L2 MIR202HG PTPRVP POMT2 ANHX MAGEA3 MAGEB2 KCNK13 LUZP4 MAGEC2 MAGEC1 DCAF4L2 TFDP3 DCAF4L1 SSX3 ASZ1 CHEK2P2 GSTM3 PRR23A
NPAP1 CTCFL SYCP1 TOPAZ1 ZNF560 DAZL ZNF711 ZCWPW1 RBMXL3 REEP6 ACTL8 MEIOB TRIM60 MAGEB6 FMR1NB LINC00564 LINC01019 PPP4R3C SUPT5H RNF17 MAGEB10 TSPYL6 MAGEA1 DMRTC2 SMC1B
MEIOSIN ANKRD18A LINC01947 TSPY2 GGA1 PAGE5 STK31 SYCP3 ZNF541 TEX101 HSD17B3 PAGE1 RBM46 MAGEA6 MAJIN CCDC172 ASB9 MOV10L1 C5orf47 DPPA2 SCAND3 VCX3A TDRD9 DDX43 PRDM9
SRRT TERB1 UBR4 FBF1 ESX1 TRIM71 FOXR1 TDRD12 PRR23B C18orf63 LINC01148 SPO11 ZNF729 SERPINA5 CHODL TEX14 FKBP6 DPEP3 TDRG1 TOMM34 DDX4 BRD8 PIWIL2 TDRD5 INCA1
IFT88 XAGE5 HORMAD1 FAM53A SETX DNAJC5G MORC1 IFI27L1 SLC9C2 TDRD1 KCTD19 SAGE1 STAG3 C19orf84 SYCP2 PRRC2A MAGEB16 TDRD10 TSPY10 IHO1 SLC25A31 CCDC158 RHOXF2 FAR2P1 TSPY1
DCAF8L1 TEX19 RAD51AP2 IFT122 SUGP2 HORMAD2 LINC01206 EID3 EXD1 GDPD4 WDR90 BUD23 PAGE2 KIF24 MDC1 KASH5 C2orf78 CCNB3 TCAM1P DMRTB1 TSGA10 HSF2BP BAG6 SYCE1 MEX3B
ADAD2 FBXO47 LINC02116 SHOC1 MAGEA10 KRABD1 SSX1 PRDM7 SBF1 C9orf43 TKTL1 WDR87 PHF8 LINC01606 DOT1L SLC4A5 PHF7 CCDC157 SPATA22 RAD17 ATXN2L SPATA20 KDM5B MAGEA11 SRRM2-AS1
RBMXL2 FBRS RBM44 TEX30 TUBB4B TTC21A SAP130 MAEL HERC5 SLC6A10P ZPBP2 FAM9A LRP8 ESPN SYNGR4 MROH7 LIN28B IQUB CFAP144P1 EIF4G3 GLB1L MOK LINC01203 WDR62 KDM1A
COX6B2 PPM1G SLC25A3P1 ANKRD31 AURKC SDK2 CATSPERE PSMA8 LINC00879 NUP188 NAA11 EFCAB6 SAMD15 TESMIN SAYSD1 SPATA33 CCDC87 DNAH14 CCDC150 PWRN1 NUP210L MEIOC VCX2 STRN4 ATP8B5P
CCER1 HENMT1 LINC00661 CEP43 DSCR8 LEF1-AS1 SELENOV SSX2 KDM4D DPY19L2P2 FOXN4 GPR137 LINC01878 YBX2 LINC01609 PIH1D2 LINC01815 GSC2 LINC01838 DBF4B LCA5L PRR22 PFN4 AKR1E2 STKLD1
ZNF473 EZHIP DNAH8 ZC2HC1C DCAF1 PCSK4 SPATA31D1 HSF5 COX8C TGIF2LY BTBD18 FANK1 PHKG2 LINC00477 SHCBP1L IQCH DUSP15 PRR19 LINC01539 PNMA6E REDIC1 HHIPL2 CCHCR1 SPDYA LRRC27
